Organism: Mus musculus
Source: miEAA, miRTarBase mature

microRNAs (1):
- mmu-miR-223-3p

microRNA set: Clasp2
